GAD Gene-Disease Associations
Organism: Homo sapiens
Source: Harmonizome
Gene-disease associations curated from genetic association studies

## esophagitis, peptic; gastritis; helicobacter infections; peptic esophagitis
disease cluster belonging to disease group unknown (Genetic Association Database)
Genes: IL1B, TNF

## coronary artery disease; plaque, atherosclerotic
disease cluster belonging to disease group cardiovascular (Genetic Association Database)
Genes: APOE

## diabetes mellitus type ii; diabetes mellitus, type 2; diabetic neuropathies
disease cluster belonging to disease group metabolic (Genetic Association Database)
Genes: APOE, UCP2

## neural tube defects; dihydropyrimidine dehydrogenase
disease cluster belonging to disease group developmental (Genetic Association Database)
Genes: DPYD, TYMS

## skin cancer, nonmelanoma
disease cluster belonging to disease group cancer (Genetic Association Database)
Genes: MC1R

## body weight; diabetes mellitus; obesity
disease cluster belonging to disease group metabolic (Genetic Association Database)
Genes: FTO

## multiple myeloma; myocardial infarction
disease cluster belonging to disease group cancer (Genetic Association Database)
Genes: PSMA6

## diabetes, type 1; blood group incompatibility
disease cluster belonging to disease group immune (Genetic Association Database)
Genes: HLA-DQA1, HLA-DQB1, HLA-DRB1

## bronchiectasis; immunologic deficiency syndromes
disease cluster belonging to disease group unknown (Genetic Association Database)
Genes: SERPINA1

## hereditary hemolytic anemia.
Genes: EPB42, PKLR

## cholesterol; cholesterol, hdl; triglycerides; cholesterol, ldl
disease cluster belonging to disease group metabolic (Genetic Association Database)
Genes: ABCB1, APOE

## congenital sick sinus syndrome
disease cluster belonging to disease group other (Genetic Association Database)
Genes: SCN5A

## schizophrenia; depressive disorder, major; bipolar disorder
disease cluster belonging to disease group psych (Genetic Association Database)
Genes: BDNF

## dominant non-syndromic sensorineural hearing loss
disease cluster belonging to disease group other (Genetic Association Database)
Genes: GJB2

## polycystic ovary syndrome; adrenal androgen
disease cluster belonging to disease group metabolic (Genetic Association Database)
Genes: CYP21A2, IRS1

## dementia in lewy body disease
disease cluster belonging to disease group neurological (Genetic Association Database)
Genes: CST3

## skeletal hyperostosis
disease cluster belonging to disease group unknown (Genetic Association Database)
Genes: COL6A1

## arthritis, reactive; spondylarthropathies
disease cluster belonging to disease group immune (Genetic Association Database)
Genes: HLA-B

## drug toxicity; epidermal necrolysis, toxic; stevens-johnson syndrome; toxic epidermal necrolysis
disease cluster belonging to disease group unknown (Genetic Association Database)
Genes: HLA-A, HLA-B, HLA-C, HLA-DRB1

## multiple organ failure; pneumonia; septic shock; shock, septic
disease cluster belonging to disease group infection (Genetic Association Database)
Genes: SERPINE1

## multiple myeloma; neoplasm recurrence, local
disease cluster belonging to disease group cancer (Genetic Association Database)
Genes: CYP2C19, CYP2D6

## insulin; glucose; c-peptide; fatty acid
disease cluster belonging to disease group metabolic (Genetic Association Database)
Genes: CAPN10

## acute respiratory distress syndrome
disease cluster belonging to disease group unknown (Genetic Association Database)
Genes: SCGB1A1, SFTPB

## diabetic ketoacidosis
OMIM mapping confirmed by DO. [SN]. (Human Disease Ontology, DOID_1837)
Genes: HLA-DQA1, HLA-DQB1, HLA-DRB1

## acute rejection
disease cluster belonging to disease group cardiovascular (Genetic Association Database)
Genes: IL10, IL6, TNF, VEGFA

## abortion, habitual; abortion, spontaneous; obstetric labor complications; thrombophilia
disease cluster belonging to disease group reproduction (Genetic Association Database)
Genes: F2, F5

## breast cancer; testosterone; estradiol; morphine glucuronidation
disease cluster belonging to disease group cancer (Genetic Association Database)
Genes: UGT2B4, UGT2B7

## apoplexy; atrial septal defects; embolism, paradoxical; heart septal defects, atrial; migraine with aura; stroke; thrombophilia
disease cluster belonging to disease group cardiovascular (Genetic Association Database)
Genes: F2, F5

## abnormalities, multiple; craniofacial abnormalities; mental retardation; syndrome
disease cluster belonging to disease group developmental (Genetic Association Database)
Genes: ESCO2

## alzheimer disease; atrophy; dementia; memory disorders
disease cluster belonging to disease group neurological (Genetic Association Database)
Genes: APOE

